Organism: Gallus gallus
Source: Gene Ontology annotations
Aspect: biological process
Evidence codes: IEA electronic annotation

Genes annotated directly (1):
- ACLY (ATP citrate lyase): involved in, IEA

Further genes annotated to more specific terms (23):
- ACACA (acetyl-CoA carboxylase alpha)
- ELOVL4 (ELOVL fatty acid elongase 4)
- MCEE (methylmalonyl-CoA epimerase)
- ACSS1A
- ELOVL6 (ELOVL fatty acid elongase 6)
- PDHA2 (pyruvate dehydrogenase (lipoamide) alpha 2)
- PDHX (pyruvate dehydrogenase complex component X)
- ACAT1 (acetyl-CoA acetyltransferase 1)
- ACSL5
- DLD (dihydrolipoamide dehydrogenase)
- PPCS (phosphopantothenoylcysteine synthetase)
- ELOVL7 (ELOVL fatty acid elongase 7)
- GCDH (glutaryl-CoA dehydrogenase)
- MUT (methylmalonyl-CoA mutase)
- DLAT (dihydrolipoamide S-acetyltransferase)
- ACSL6
- MLYCD (malonyl-CoA decarboxylase)
- ACSS1B
- ACSL1
- ACSS2
- PDHB (pyruvate dehydrogenase (lipoamide) beta)
- PCCA (propionyl-CoA carboxylase alpha subunit)
- ACACB (acetyl-CoA carboxylase beta)

GO term: acyl-CoA biosynthetic process
The chemical reactions and pathways resulting in the formation of acyl-CoA, any derivative of coenzyme A in which the sulfhydryl group is in thiolester linkage with an acyl group.
Identifier: GO:0071616
Synonyms: acyl-CoA anabolism; acyl-CoA biosynthesis; acyl-CoA formation; acyl-CoA synthesis
Parent terms: is a acyl-CoA metabolic process; is a sulfur compound biosynthetic process; is a purine-containing compound biosynthetic process; is a nucleoside phosphate biosynthetic process
Child terms with annotated genes: acetyl-CoA biosynthetic process (12); fatty-acyl-CoA biosynthetic process (8); succinyl-CoA biosynthetic process (4); malonyl-CoA biosynthetic process (3)
